GO term: RNA acetylation
Species: Saccharomyces cerevisiae S288C
Database: Gene Ontology annotations
Description: The posttranscriptional addition of one or more acetyl groups to specific residues in an RNA molecule.
Identifier: GO:1990884
Parent terms: is a RNA modification
Child terms with annotated genes: tRNA acetylation (2); rRNA acetylation (4)
Aspect: biological process
Evidence codes: IEA electronic annotation

Genes annotated directly (1):
- KRE33 (ribosome biosynthesis protein KRE33): involved in, IEA

Further genes annotated to more specific terms (4):
- SNI445 (ribosome assembly factor SNI445)
- SNR4 (ncRNA)
- SNR45 (ncRNA)
- TAN1 (putative tRNA acetyltransferase)
